Schwartz-Jampel Syndrome
Homo sapiens, DisGeNET, curated associations

UMLS: C0036391
Class: Disease or Syndrome

Associated genes (16):
- HSPG2 (heparan sulfate proteoglycan 2): score 0.88; CTD, GENOMICS_ENGLAND, ORPHANET; 3 papers
- BCL2 (BCL2 apoptosis regulator): score 0.30; CTD; 1 papers
- COL2A1 (collagen type II alpha 1 chain): score 0.30; CTD; 1 papers
- COL9A1 (collagen type IX alpha 1 chain): score 0.30; CTD; 2 papers
- COL11A1 (collagen type XI alpha 1 chain): score 0.30; CTD; 1 papers
- FLNA (filamin A): score 0.30; CTD; 1 papers
- FLT1 (fms related receptor tyrosine kinase 1): score 0.30; CTD; 1 papers
- GLB1 (galactosidase beta 1): score 0.30; CTD; 1 papers
- KDR (kinase insert domain receptor): score 0.30; CTD; 1 papers
- TRAPPC2 (trafficking protein particle complex subunit 2): score 0.30; CTD; 0 papers
- VEGFA (vascular endothelial growth factor A): score 0.30; CTD; 1 papers
- CHST3 (carbohydrate sulfotransferase 3): score 0.30; CTD; 1 papers
- ADAMTSL2 (ADAMTS like 2): score 0.30; CTD; 1 papers
- DLL3 (delta like canonical Notch ligand 3): score 0.30; CTD; 1 papers
- SOST (sclerostin): score 0.30; CTD; 0 papers
- TRPV4 (transient receptor potential cation channel subfamily V member 4): score 0.30; CTD; 1 papers
